Cell type: protoderm, native plant cell
Species: Oryza sativa
Database: Plant Cell Marker DataBase
Plant Ontology: PO:0006210
Tissue: native plant cell

Markers, experimental evidence (1):
- LOC_Os08g08820: PMID 11846882
